Organism: Homo sapiens
Source: miEAA, miRTarBase mature

microRNAs (1):
hsa-miR-335-5p

microRNA set: SLC2A10
